Transcription factor: ZNF658 (zinc finger protein 658)
Species: Homo sapiens
Database: ChEA3 tissue library, other lower GI
Content: genes co-expressed with the factor in samples of this tissue

Co-expressed genes (300):
ZNF214, G2E3, CUL5, ZNF781, ZNF354C, SMARCAD1, ZFP1, TAF1A, AC008914.1, ZNF680, ZNF732, EFCAB7, ZNF730, SAMTOR, GPRASP3, HECTD2, TAS2R20, ZNF181, ZNF180, HAUS6, DCAF16, ZNF887P, ZNF112, GPR180, TAF5,
ZNF260, SMAD5, CNOT7, CEP85L, RCBTB2, HFM1, C18orf54, U2SURP, ARL6, ZBED8, ZDHHC17, TRUB1, MBLAC2, PTAR1, GOPC, ETAA1, ZNF334, EPM2AIP1, GNPDA2, ZNF92, HCFC2, RBM26, PARPBP, ZNF420, SUV39H2,
ZMYM1, ZBTB33, ZNF627, FAM76B, FRS2, GDAP1, PYGO1, SMC5, ZNF300, CPSF6, KLHL7, PMP2, MIB1, XPO1, SLC25A36, GAS2, SP4, PHF6, FANCL, CASD1, ATF2, IFT80, BCLAF1, ALG10B, NLGN1,
ZNF678, PTBP2, NUDT21, ZNF84, RFC3, CRYZP1, RP11-210N13.1, HLTF, SYCP2, DNAJB14, PMS1, BORA, EEF1AKMT2, MANEA, ZBTB11, ZNF17, GABPB1, PABPC1P7, ZNF252P, CTD-2062F14.2, DCAF17, NAP1L3, NEDD1, PLK4, KIAA1586,
CTD-2623N2.3, FANCB, CTD-2561J22.2, TIGD7, TAS2R14, RP11-611L7.2, FPGT, LZTFL1, ERGIC2, FIGNL1, SLC25A40, CENPH, IMPACT, TIA1, GLRB, TMEM167A, SMC6, ZNF501, RP11-263K4.1, RP11-526D8.11, SMIM13, ZNF510, RBAK, ZBTB26, ZNF572,
VN1R81P, NUP54, C2orf69, DUS4L, ZNF227, SMARCA5, POLI, ZNF624, ZNF204P, CENPI, TMEM106B, PDE6C, NR2C1, ZBTB41, ZNF184, ZBTB6, TLCD4-RWDD3, DPY19L4, RP11-573M3.3, LIN9, PURG, GLIPR1L2, CARF, MTBP, THNSL1,
TRAPPC13, ZNF595, POT1, ELMOD2, WDR35, TMEM168, VCPKMT, GPR137C, CGGBP1, ZBED5, MTX3, TTC33, B3GALNT1, MIER1, TMEM184C, CCDC14, SPATA6, AACSP1, ZNF709, OR11A1, ASF1A, ZNF24, COPS2, USP1, CTDSPL2,
ERI1, BBS10, PEX3, CCNJ, ANKRD13C, CBR4, RNGTT, ZFP2, TNPO1, TMTC3, SEPTIN14, ZNF197, FGFR1OP2, ZFP30, ZNF107, QKI, MAP4K5, FUBP1, SFPQ, ZNF441, BMI1, CMTR2, TRIM23, DNA2, ELOCP19,
TTK, SCRN3, EIF3EP1, ZNF117, AC007000.10, RP11-724O16.1, RP3-468K18.6, ZNF726, KBTBD7, CCNC, INTS6L, ZNF780B, INSL4, PMS2P6, ZNF721, VN1R108P, OSBPL8, RFX3, NXT2, DSCC1, SLC22A15, LRRC40, SRSF10, RWDD4, LEMD3,
DIMT1, MATR3, CATSPERE, GEN1, MYNN, RPE, SPATA2P1, EXOC5, INPP5F, CRISPLD1, UBA6, GTF2A1, CHIC1, ZNF670, TRIM60P18, GABPA, TTC14, GYPE, AC079753.4, RBM45, ZNF287, MTERF3, PPM1L, MIS18BP1, RP11-603J24.9,
DCLRE1A, MINDY3, TIMM9P2, FAM13B, SIKE1, OXR1, RP3-382I10.7, PPP1R12A, TUBE1, ABHD10, ZNF597, RNF138, RBBP4, SKA3, PPP4R4, PTPN4, RP13-210D15.8, ZNF491, AEBP2, RP11-678L1.1, ZNF443, FOXD4L5, SOHLH2, THOC1, LRRC70,
FBXO5, APPL1, ZGRF1, PCDH15, FBXO11, B3GLCT, ZNF326, NOXRED1, CNEP1R1, SOCS4, CTC-493P15.2, TSNAX-DISC1, BNIP3P17, RP11-835E18.4, ZWILCH, ZNF14, RNF139, PFN1P2, SPATA7, PPIP5K2, ZFYVE16, DCUN1D4, ALG6, ZNF654, MFAP3
